Gene list: MYOD1_C2C12_mm9_1
Species: Mus musculus (genes given as human orthologs)
Database: Harmonizome dataset ENCODE Transcription Factor Binding Site Profiles
Set type: transcription factor binding site profile
Association: gene-transcription factor binding site profile associations by binding of transcription factor near transcription start site of gene in cell line
Measurement: transcription factor DNA-binding by ChIP-seq

Genes (850):
A4GALT AARSD1 ABCB8 ABCG2 ABHD1 ABHD8 ABLIM2 ABRACL ACAT1 ACOT11 ACOT7 ACSL1 ACSL4 ACTMAP ACTN3 ACTR3 ADAM8 ADAMTS4 ADARB1 ADGRE5 ADGRG3 ADO ADSS2 AFMID AGBL3
AGPAT5 AGTRAP AHDC1 AIF1L AIG1 AJUBA AKAP13 AKAP9 AKNA AKR1B1 ALG3 AMZ2 ANGPT1 ANGPTL2 ANGPTL4 ANKRD1 ANTXR2 ANXA6 AP2A2 ARB2A ARF1 ARFGEF1 ARHGAP17 ARHGAP22 ARHGAP24
ARHGAP28 ARHGAP39 ARHGEF2 ARHGEF37 ARHGEF40 ARHGEF9 ARID5A ARL4A ARL6IP5 ARMC6 ARMCX2 ARMCX6 ARRDC1 ARSJ ASAH1 ASB16 ASB5 ASCL5 ASF1B ASS1 ATE1 ATF4 ATG9B ATP13A3 ATP2A1
ATP6V0E2 ATP6V1G1 ATP6V1G2 AUP1 AVIL AZIN1 B3GALT4 BAALC BACH1 BCAR1 BCAS2 BCL7A BET1 BFSP2 BID BLNK BLOC1S1 BST2 BTBD17 BTF3L4 BTG2 C10orf105 C11orf91 C15orf62 C16orf54
CACNB1 CACNG1 CADM4 CALCOCO1 CAPN1 CAPN2 CAVIN4 CBR3 CCDC126 CCDC134 CCDC141 CCDC162P CCN4 CD276 CD63 CD7 CD82 CDC25B CDC34 CDC42EP3 CDC6 CDH13 CDH15 CDIP1 CDK20
CDK2AP2 CDK5 CEBPB CEP70 CEP72 CFAP58 CFL1 CHAC1 CHD3 CHID1 CHN1 CHRNA1 CHRNB1 CHRND CHRNG CIRBP CKAP2 CKLF CLEC2D CLIC1 CLIC4 CMBL CNN2 CNNM4 CNTROB
COL18A1 COL1A2 COL5A2 COL7A1 COQ8B CORO6 COXFA4 COXFA4L2 CPA4 CPAP CPEB3 CRIP2 CRYAB CSRNP1 CST6 CTHRC1 CTIF CXXC1 CYB5B CYGB CYP46A1 CYP8B1 CYSTM1 DAGLA DBNDD1
DCAF13 DCAF6 DCLRE1A DCLRE1C DDAH2 DEMA1 DENND2B DENR DEPDC7 DES DGAT2 DHRS3 DHRS4 DHRS9 DHX32 DISP2 DMP1 DMPK DMRT3 DNAJB5 DNAL1 DNASE1L1 DNM3OS DNTT DOCK10
DOK7 DRC10 DST DTNA DUSP1 DUSP13B DUSP3 DUSP6 DYNC1LI1 DYNLL1 E2F3 E2F4 EAF1 ECD ECE2 ECT2 EDEM2 EGLN3 EGR1 EHBP1L1 EHD1 ELMO3 ELOVL1 EML1 ENDOD1
ENO3 ENTPD1 EPB41L4A EPHB2 ERBB3 ERCC1 ERLIN2 ESCO1 ESYT1 EVI2A EVI2B EXO5 EXOSC9 EYA1 F2 F2R F2RL1 F2RL2 FAM110A FAM111A FAM124B FAM149B1 FAM20C FAM53A FANK1
FARP1 FARS2 FASN FAXC FBLIM1 FBLN2 FBN1 FDFT1 FDX1 FECH FER FERRY3 FGD4 FGF11 FGF7 FMNL3 FOSL1 FOXM1 FRK FSCN2 FTL FUNDC2 FUT8 FXR1 GABPB2
GADD45A GADD45B GALNT6 GAR1 GATA3 GATM GDF15 GFRA1 GIT1 GLT8D2 GNE GNG4 GOT1 GPM6B GPR132 GPR39 GRB2 GRHL3 GSDMD GSS GTPBP6 GUCY2GP GZF1 HABP2 HAPSTR1
HECTD3 HES1 HES6 HHIPL1 HID1 HMBOX1 HMGA1 HMGB1 HMGN2 HPS6 HRCT1 HS3ST3A1 HSD3B7 HSPA12A HSPA4L HSPB1 HSPB2 HTRA2 ICAM4 ID1 IFITM3 IFRD1 IFT22 IGF1 IGFN1
IL10RB IL21R IL40 IL4R ING3 INPPL1 INTS1 INTS9 IPO4 IRAK1BP1 ITGA3 ITGB6 ITGB7 JSRP1 JTB JUP KALRN KANSL1L KANSL2 KCNN4 KCTD7 KIAA0513 KIF13A KIF16B KIF23
KIF26B KLF10 KLHL30 KLHL31 KLHL40 KMT2C KMT2E KRT13 KRT8 KRT80 KRT9 KRTAP1-3 KRTAP1-4 KRTAP1-5 KRTAP10-7 KRTAP16-1 KRTAP4-2 KRTAP4-6 KRTAP4-7 KRTAP4-8 KRTAP4-9 KRTAP5-1 KRTAP5-4 KRTAP9-3 KRTAP9-9
LAMA2 LAMB3 LAT2 LDLRAD3 LGALS1 LGALS3 LGR5 LLPH LMAN2 LMCD1 LOX LPIN3 LRATD1 LRBA LRCH4 LRIG2 LRRC17 LRRC30 LRRC8B LRRFIP1 LSM14A LSP1 LTB LURAP1L LYRM4
LZTS2 MACROD1 MAFA MAMSTR MAN2A1 MAP1S MAP3K2 MARCHF5 MARK4 MCAM MDM2 MED27 MEF2A MEGF10 MEIG1 METTL21A METTL22 METTL6 MFAP3L MFSD11 MFSD2A MGST3 MICAL2 MIDN MIGA2
MILR1 MIR190A MIR191 MIR206 MIR21 MIR22 MIR22HG MIR24-2 MIR27A MIR425 MIR486-1 MIR491 MIR671 MKS1 MLYCD MMD MOB3C MOB4 MON1B MPC2 MPDZ MPP4 MPRIP MRGPRE MRM1
MRPL1 MRPL34 MRPL45 MRPS17 MRTFA MSH6 MSLN MTFR1L MTMR4 MTUS1 MUM1 MUS81 MUSK MUSTN1 MYADM MYBPH MYC MYCBP MYH1 MYH3 MYL11 MYLK2 MYOCD MYOF MYOM3
NACA NDRG1 NDST4 NDUFAF3 NEAT1 NECTIN2 NEIL1 NES NEXN NFIL3 NFKBIL1 NGF NHEJ1 NHLRC1 NHLRC2 NHLRC4 NID2 NINJ1 NME1 NOB1 NOL3 NOL4 NOL9 NOTCH2 NOTUM
NPEPPS NSG2 NSMCE1 NUP107 NUPR1 NWD1 NXN OMD OMP OSBPL3 OSBPL8 P2RX5 P2RX6 PACRG PADI2 PADI3 PAK1 PALMD PATE1 PATL1 PAXX PBX2 PBXIP1 PC PCYOX1L
PDIA5 PDLIM2 PDLIM3 PDLIM4 PER1 PFN1 PGS1 PHC2 PIEZO1 PIM3 PINLYP PITPNM1 PKD1 PKD2L2 PKM PKN1 PLA2G15 PLA2G2E PLA2G5 PLA2R1 PLCB4 PLD1 PLEKHA7 PLEKHB1 PLEKHH2
PLXNA1 PLXNA2 PMP22 PNMA8B POLM POP4 POPDC2 POU4F1 PPAN PPARD PPFIA4 PPP1R10 PPP1R14B PPP1R18 PPP1R9B PPP4R2 PRELID1 PRICKLE1 PRKACA PRKAG3 PRKAR1A PRKN PRLR PRMT1 PRRX2
PRSS22 PRSS23 PSAT1 PSMD3 PSMD4 PTGFRN PTGIR PTPN23 PTPRS PURB PVALB QRFP R3HDM1 RAB24 RAB31 RAB3A RAD51AP1 RAMP1 RAP2B RAPGEF2 RAPSN RBM34 RBM45 RBM6 RCN1
RDH5 REPIN1 RHNO1 RHOBTB1 RILP RIMBP3 RIN1 RNF121 RNF182 RNU11 RO60 RPP25 RPP38 RPS6KB2 RRAGD RRP15 RSAD2 RTN4 RUFY4 RUNDC3A RUNX1 RXFP4 RXRG RYR1 RYR3
S100A2 SAAL1 SACK1H SAMD4A SAMD8 SBK2 SBK3 SCAMP2 SCD5 SCN5A SCX SDC4 SEC14L2 SEC16B SELP SEMA3D SEMA6D SEPTIN10 SEPTIN4 SEPTIN7 SERINC2 SERPINA6 SERPINF1 SERTAD4 SFXN5
SGCB SGK2 SH2B1 SH2B2 SH2D3C SH3BGR SH3BP2 SH3GLB1 SH3PXD2B SHISA4 SIAH2 SKIL SLC11A2 SLC17A4 SLC25A18 SLC25A32 SLC26A2 SLC2A4 SLC2A5 SLC31A2 SLC37A2 SLC38A1 SLC38A9 SLC48A1 SLC4A2
SLC60A2 SLC6A17 SLC9A9 SLF2 SMARCD3 SMIM13 SMIM20 SMIM5 SMYD1 SNAI2 SNORA2B SNORA2C SNRPA SOCS5 SOWAHC SP2 SPIRE1 SPMIP10 SPP1 SPRED2 SPRR1A SPRY2 SPSB1 SPSB2 SPTBN1
SRC SREBF2 SRGAP3 SRSF2 SRSF3 SRXN1 SSBP2 SSC5D SSPN SSX2IP ST3GAL1 ST3GAL2 STAC3 STAG1 STARD13 STC2 STK40 STON1 STON2 SUGP2 SULF1 SURF6 SYNC SYNPO2L SYT12
SYT17 TACC1 TAF3 TAFAZZIN TANC1 TAPBP TAS1R1 TBC1D24 TBPL1 TBX19 TET3 TFAP4 TFIP11 TGFBR2 TGFBRAP1 THBS1 TIAM1 TIGAR TJAP1 TK1 TLE4 TM2D3 TMCC2 TMED4 TMEM109
TMEM119 TMEM120B TMEM123 TMEM131L TMEM160 TMEM191C TMEM231 TMEM40 TMEM52B TMEM9 TMUB1 TNC TNF TNFRSF12A TNFSF15 TNIP2 TNNT1 TNNT3 TNS1 TNS2 TOR1A TPCN1 TPD52 TPH2 TPM2
TPM4 TPPP3 TRAF1 TRAF3IP2 TRAPPC1 TRAPPC3 TRERF1 TRIM16 TRIM54 TRIM55 TRMT44 TRMT61B TRPC2 TSLIG2 TSLIG3A TSPAN33 TSPYL4 TSPYL5 TTC27 TTC4 TTC9 TTLL7 TTN TUBA1B TUBA1C
TUBA4A TUBB2A TUBB2B TUBB3 TULP4 TXNDC12 TXNDC5 TXNRD1 UAP1L1 UBA3 UBE2D1 UBE2F UBIAD1 UCHL5 UROD USO1 USP15 USP43 USP49 VASN VASP VPS51 VSIR WDR47 WNT9A
WTAP WWTR1 XBP1 XIRP1 XRCC1 YPEL4 ZBTB12 ZBTB18 ZBTB34 ZFHX3 ZFP1 ZFP3 ZHX2 ZMYM4 ZNF226 ZNF251 ZNF280C ZNF367 ZNF474 ZNF605 ZNF697 ZNF761 ZNF91 ZNG1A ZRANB3
